Organism: Rattus norvegicus
Source: Gene Ontology annotations
Aspect: molecular function
Evidence codes: IBA biological aspect of ancestor; IEA electronic annotation; ISO sequence orthology

Genes annotated directly (2):
- Casd1 (CAS1 domain sialic acid O acetyltransferase 1): enables, IEA; IBA; ISO
- Nxpe1 (neurexophilin and PC-esterase domain family, member 1): enables, ISO

GO term: N-acetylneuraminate 9-O-acetyltransferase activity
Catalysis of the reaction: CMP-N-acetyl-beta-neuraminate + acetyl-CoA = CMP-N-acetyl-9-O-acetyl-beta-neuraminate + CoA.
Identifier: GO:0047186
Synonyms: N-acetylneuraminate 7-O(or 9-O)-acetyltransferase activity
Parent terms: is a O-acetyltransferase activity
